microRNA set: Tmem150a
Species: Mus musculus
Database: miEAA, NPInter mature

microRNAs (4):
- mmu-miR-675-3p
- mmu-miR-1962
- mmu-miR-485-3p
- mmu-miR-1839-3p
